Organism: Aspergillus nidulans FGSC A4
Source: Gene Ontology annotations
Aspect: molecular function
Evidence codes: IBA biological aspect of ancestor; IEA electronic annotation

Genes annotated directly (5):
- ANIA_07989: enables, IEA
- ANIA_07385: enables, IEA
- ANIA_00910: enables, IBA; IEA
- ANIA_11161: enables, IBA; IEA
- PSD2: enables, IEA

GO term: phosphatidylserine decarboxylase activity
Catalysis of the reaction: H+ + phosphatidyl-L-serine = CO2 + phosphatidylethanolamine.
Identifier: GO:0004609
Parent terms: is a carboxy-lyase activity
